microRNA set: GO0043401 steroid hormone mediated signaling pathway
Species: Mus musculus
Database: miEAA, miRWalk GO mature

microRNAs (26):
- mmu-miR-297a-5p
- mmu-miR-15a-5p
- mmu-miR-340-5p
- mmu-miR-136-5p
- mmu-miR-106b-5p
- mmu-miR-181a-5p
- mmu-miR-126a-3p
- mmu-miR-758-3p
- mmu-miR-134-5p
- mmu-miR-20a-5p
- mmu-miR-24-3p
- mmu-miR-324-3p
- mmu-miR-298-5p
- mmu-miR-503-5p
- mmu-miR-541-5p
- mmu-miR-9-5p
- mmu-let-7b-5p
- mmu-miR-26a-5p
- mmu-miR-30e-5p
- mmu-miR-190a-5p
- mmu-miR-149-5p
- mmu-miR-7b-5p
- mmu-miR-17-5p
- mmu-miR-34b-5p
- mmu-miR-27a-3p
- mmu-miR-132-3p
